Organism: Homo sapiens
Source: Harmonizome dataset GO Biological Process Annotations 2025
Set type: biological process
Association: gene-biological process associations from curated gene annotations
Measurement: association by literature curation

Genes (15):
ADPRS NANOS3 SOD1 APOA4 PARK7 ATP7A SOD2 NQO1 MT3 PRDX2 CCS MB CYGB PRDX1 SOD3

Gene list: cellular response to superoxide
Any process that results in a change in state or activity of a cell (in terms of movement, secretion, enzyme production, gene expression, etc.) as a result of a superoxide stimulus. Superoxide is the anion, oxygen-, formed by addition of one electron to dioxygen (O2) or any compound containing the superoxide anion. (Gene Ontology, GO_0071451)
Link: http://amigo.geneontology.org/amigo/term/GO:0071451
